Organism: Homo sapiens
Source: GeneSigDB
Tissue: Breast
Study organism: Human
Platform: affy_U133A
Source paper: PMID 20068086, ST1-11

Genes (25):
AMFR BBS4 BECN1 BTG3 CA12 CEP43 CTNND2 E2F3 ERBB4 FAM234B GAMT GFRA1 IGFBP4 KDM4B MAPT MDM2 MED13L MELK METRN NKAIN1 RAMP1 RRM2 SCUBE2 THNSL2 ZNF552

Signature: Breast_Lee10_30genes
Supplementary Table 1:The list of probe sets included in the DLDA30 predictor.
